Organism: Drosophila melanogaster
Source: Alliance of Genome Resources curated wild-type expression

Genes expressed here (3):
- amos (absent MD neurons and olfactory sensilla): (adult stage, in situ reporter) PMID:26663477
- ato (atonal): (pharate adult stage P11(ii), in situ reporter) PMID:26663477; (pharate adult stage P12(ii), in situ reporter) PMID:26663477; 16 more
- fru (fruitless): (adult stage, in situ reporter) PMID:15959468

Further genes annotated to more specific terms (26):
acj6 ATP8B DIP-delta DIP-eta DIP-theta dpr10 dpr11 dpr2 dpr3 dpr5 dpr8 dpr9 Eip93F Fer1 Or47b Or65a Or65b Or65c Or67d Or88a ppk23 ppk25 rn Ten-a Ten-m
Xbp1

Structure: antennal olfactory receptor neuron of trichoid sensillum
Odorant receptor neuron (ORN) whose dendrite transduces signals from a trichoid antennal sensillum.
Identifier: FBbt:00049978
Synonyms: antennal trichoid sensillum ORN
Parent terms: is a sensory neuron of trichoid sensillum; is a adult antennal olfactory receptor neuron
Child terms with annotated genes: adult olfactory receptor neuron Or65 (3); adult olfactory receptor neuron Or67d (5); adult olfactory receptor neuron Or47b (19); adult olfactory receptor neuron Or88a (12)
